# decreased eosinophil cell number

Organism: Mus musculus (genes given as human orthologs)
Source: Harmonizome dataset MPO Gene-Phenotype Associations
Set type: phenotype
Association: gene-phenotype associations from phenotyping studies of knockout mice
Measurement: association by various assays depending on phenotype

fewer than normal eosinophil numbers (Mammalian Phenotype Ontology, MP_0005012)

Genes (41):
- ACVR2A (activin A receptor type 2A)
- ARHGEF5 (Rho guanine nucleotide exchange factor 5)
- ATP6V0A1 (ATPase H+ transporting V0 subunit a1)
- BHLHE41 (basic helix-loop-helix family member e41)
- C3AR1 (complement C3a receptor 1)
- CCL11 (C-C motif chemokine ligand 11)
- CCR3 (C-C motif chemokine receptor 3)
- CCR4 (C-C motif chemokine receptor 4)
- CD34 (CD34 molecule)
- CEBPE (CCAAT enhancer binding protein epsilon)
- CSF2RB (colony stimulating factor 2 receptor subunit beta)
- EP300 (EP300 lysine acetyltransferase)
- FAS (Fas cell surface death receptor)
- FCER1A (Fc epsilon receptor Ia)
- GADD45A (growth arrest and DNA damage inducible alpha)
- GALC (galactosylceramidase)
- GALNT1 (polypeptide N-acetylgalactosaminyltransferase 1)
- GATA1 (GATA binding protein 1)
- GNAI2 (G protein subunit alpha i2)
- GPC2 (glypican 2)
- IL13 (interleukin 13)
- IL17RB (interleukin 17 receptor B)
- IL1R1 (interleukin 1 receptor type 1)
- IL21R (interleukin 21 receptor)
- IL25 (interleukin 25)
- IL33 (interleukin 33)
- IL33R (interleukin 33 receptor)
- IL4 (interleukin 4)
- IL5 (interleukin 5)
- ITGAM (integrin subunit alpha M)
- ITGB7 (integrin subunit beta 7)
- KISS1R (KISS1 receptor)
- LTB4R (leukotriene B4 receptor)
- MIF (macrophage migration inhibitory factor)
- MYB (MYB proto-oncogene, transcription factor)
- NOS2 (nitric oxide synthase 2)
- PLA2G10 (phospholipase A2 group X)
- RIOX2 (ribosomal oxygenase 2)
- SOCS1 (suppressor of cytokine signaling 1)
- TBK1 (TANK binding kinase 1)
- TRIB1 (tribbles pseudokinase 1)

Link: http://www.informatics.jax.org/searches/Phat.cgi?id=MP:0005012
